Organism: Mus musculus
Source: miEAA, miRTarBase mature

microRNAs (1):
- mmu-miR-340-5p

microRNA set: Yes1
